CEBPB C2C12 mm9
Mus musculus, Enrichr library ENCODE TF ChIP-seq 2015

Set type: target genes near binding peaks of a transcription factor in ChIP experiments
Resource: http://genome.ucsc.edu/ENCODE/downloads.html

Genes (1513):
0610009L18Rik 0610040F04Rik 1110036E04Rik 1500015L24Rik 1600020E01Rik 1700012B09Rik 1700012D01Rik 1700019G24Rik 1700031P21Rik 1700034E13Rik 1700061I17Rik 1810008I18Rik 2010003K11Rik 2310001K24Rik 2310043O21Rik 2610008E11Rik 2610037D02Rik 2610318N02Rik 2700069I18Rik 2810408A11Rik 2810442N19Rik 2900005J15Rik 3110045C21Rik 3110056K07Rik 4833417C18Rik
4833419F23Rik 4921536K21Rik 4930401O12Rik 4930447J18Rik 4930447K03Rik 4930449E01Rik 4930449E18Rik 4930455D15Rik 4930539J05Rik 4930543E12Rik 4930544D05Rik 4930562F07Rik 4931408D14Rik 4933412E12Rik 4933430I17Rik 5430403N17Rik 5430405H02Rik 5430437J10Rik 6430584L05Rik 8030443G20Rik 8430437L04Rik 9330020H09Rik 9330111N05Rik A230108P19Rik A330032B11Rik
A330069E16Rik A530013C23Rik A530046M15Rik A630023A22Rik A730008H23Rik A830052D11Rik A930005H10Rik AA543186 Aaas Aacs Aars1 Aasdhppt Aatk Abca12 Abca5 Abca8a Abca8b Abcb1b Abcb8 Abcc3 Abcc5 Abcf2 Abhd11 Abraxas1 Acaa1a
Acad10 Acad9 Acadsb Acp2 Acsl1 Acss2 Actg1 Actn3 Acvr2a Adamtsl4 Adcy8 Adgrg3 Adgrl3 Adh7 Adipoq Adipor1 Aebp1 Afg3l2 Afmid Agbl5 Ahi1 AI314180 AI429214 AI987944 AIM1
Akap13 Akap7 Akr1b1 Akt1s1 Aktip Aldh18a1 Aldh1l2 Alg1 Alg11 Alkbh3os1 Aloxe3 Alyref2 Ampd2 Amz2 Anapc2 Ang Angpt1 Angptl4 Ankhd1 Ankmy1 Ankmy2 Ankrd1 Ankrd10 Ankrd40 Anp32b
Antxr2 Anxa1 Aox1 Ap5s1 Apba3 Apc Apob Apol7d Apol8 Apon Arf5 Arhgap24 Arhgap35 Arhgef1 Arhgef10 Arhgef2 Arhgef40 Arid2 Arid4a Arid5a Arid5b Arl1 Arl6ip5 Armc5 Arsb
Art3 Asb5 Ascl5 Asgr1 Atad2 Atf1 Atf3 Atf4 Atf6 Atf7 Atg10 Atg16l1 Atg9b Atl3 Atn1 Atoh1 Atp13a3 Atp1a3 Atp5mj Atp6v0a1 Atp6v1f Atp6v1g1 Atp6v1g2 Atp7b Atrnl1
Atxn2l AU021063 AV051173 Aven AW549877 Axl B230208H11Rik B3GNT1 Baalc Bacc1 Baz1b Bbs5 BC003331 BC024582 BC027231 BC029722 BC037704 BC049762 BC065397 Bcat1 Bcdin3d Bcl2l15 Bcl6 Bcl6b Bclaf1
Bcr Becn1 Bhlhe40 Bhlhe41 Bin1 Birc5 Bivm Blcap Blnk Bloc1s1 Bloc1s4 Bloc1s6 Bltp3a Bmf Bmp8b Bms1 Bnip1 Borcs8 Bpifc Brap Brca1 Brd4 Brip1 Btbd19 Btf3l4
Btn1a1 Bud31 Bvht Bzw2 C1qbp C230035I16Rik C530044C16Rik Cacna1f Cacnb2 Cacul1 Calcrl Cald1 Calhm5 Camk2n2 Camkmt Camp Cant1 Canx Capn10 Carmn Cars1 Cask Cast Cbx3 Cbx4
Ccdc107 Ccdc122 Ccdc174 Ccdc191 Ccdc22 Ccdc47 Ccdc97 Ccdc9b Ccl9 Ccn1 Ccn4 Ccng2 Ccnl1 Ccnt1 Ccny Ccp110 Cct4 Cd2bp2 Cd320 Cd44 Cd47 Cd53 Cd9 Cdc14a Cdc16
Cdc42ep2 Cdc42se1 Cdh10 Cdk19 Cdk2ap2 Cdk4 Cdkn1b Cdnf Cebpb Cenpb Cenpl Cenpp Cep120 Cep295 Cep95 Cerkl Chac1 Chadl Chd1 Chd2 Chek1 Chka Chrna1 Chrnd Ciapin1
Ciart Ckap2l Cks1b Clca1 Clcc1 Clcf1 Clcn6 Clec12a Clec2d Clic4 Clint1 Clk4 Cnot12 Cnpy3 Cntd1 Cntrob Coa3 Coasy Col12a1 Col8a1 Commd4 Cop1 Cope Coq5 Coq9
Cotl1 Cox15 Cox19 Cox5a Cp Cpox Cpq Cpsf4 Creb3l1 Creb5 Cry1 Cry2 Csde1 Csnk1a1 Csnk1d Csnk1g2 Ctbs Ctdspl2 Ctps2 Ctsl Ctu2 Cutc Cyb5d1 Cyb5d2 Cyb5r4
Cyp24a1 Cyp27a1 Cyp39a1 Cyp51 Cyp8b1 Cyth1 D16Ertd472e D330050G23Rik D5Ertd579e D930032P07Rik Dapk3 Dars2 Dcaf11 Dcaf6 Dcakd Dck Dclre1c Ddb2 Ddit3 Ddx19b Ddx25 Ddx42 Ddx49 Ddx5 Ddx50
Dedd2 Degs1 Dennd1b Depdc5 Depp1 Derl2 Desi1 Dgat1 Dhrs7 Dhrs7b Dhrs9 Dhx33 Diaph2 Dido1 Dleu2 Dlgap5 Dlx1 Dlx1as Dlx4 Dlx4os Dmac1 Dnai2 Dnai7 Dnajb6 Dnajb9
Dnajc27 Dnm3os Dnpep Dpagt1 Dph3 Dph5 Dpp9 Dpt Dpy19l4 Dpysl3 Dram1 Drc10 Dse Dtnbp1 Dtymk Dus1l Dus3l DUSP13 Dusp16 Dusp18 Dusp6 Dvl2 Dynap Dynlt2b Dynlt4
E230016K23Rik E230016M11Rik E4f1 Eapp Ebag9 Echdc3 Echs1 Ehd1 Eid2b Eif1 Eif2b5 Eif2s2 Eif3c Eif4a1 Eif4a2 Eif4ebp1 Eif4ebp2 Eif5a Elovl1 Enah Enc1 Enpp2 Enthd1 Eola1 Epb41
Epha1 Eprs1 Ercc8 Eri3 Ero1a Esd Esr1 Esrra Esyt1 Esyt2 Etf1 Etfrf1 Etv6 Evi5l Exoc6b Ext2 Extl3 F2r F7 Fads3 Faim Fam107b Fam111a Fam13b Fam13c
Fam168a Fam174c Fam193a Fam234a Fancl Farp1 Fau Fbxl22 Fbxo11 Fbxo32 Fbxo42 Fcgr4 Fcrlb Fdxr Fem1c Fen1 Fes Fetub Fhl2 Fip1l1 Fitm2 Fkbp15 Flna Flot1 Flt1
Flvcr2 Fmc1 Fn1 Fnbp4 Fosl1 Foxf2 Foxo3 Foxs1 Frat2 Frrs1 Fstl1 Ftdc2 Ftl1 Ftsj1 Ftx Fuca1 Fut7 Fv1 Fyn G6pc3 Gadd45a Gadd45b Garin4 Gars1 Gas1
Gas2 Gba1 Gbp2 Gcc1 Gcdh Gclc Gdf15 Gemin5 Gfm2 Ggact Ggnbp2 Ggta1 Gins1 Gja1 Gjb4 Gla Glipr1 Glipr2 Glis3 Glt8d2 Gm10532 Gm10548 Gm10658 Gm13031 Gm13363
Gm14023 Gm14137 Gm14164 Gm16675 Gm19619 Gm19705 Gm19710 Gm2011 Gm20743 Gm2093 Gm4832 Gm4861 Gm4925 Gm5129 Gm5820 Gm6634 Gm6644 Gm7008 Gm7367 Gm8883 Gmeb2 Gng5 Gnl1 Gns Golph3l
Gosr1 Got1 Gpat3 Gpcpd1 Gpr149 Gpr153 Gpr35 Gpt2 Grcc10 Grhl2 Grhl3 Grm8 Gsdme Gsg1 Gsk3a Gstt1 Gt(ROSA)26Sor Gtf2f1 Gtf3c6 Gtpbp1 Gtpbp4 Gtsf1 Gys1 H1f3 H1f4
H2ac10 H2ac13 H2ac15 H2ac19 H2ac25 H2ac4 H2ac6 H2ac7 H2ac8 H2aj H2az2 H2bc13 H2bc15 H2bc18 H2bc26 H2bc3 H2bc4 H2bc6 H2bc7 H2bc8 H2bc9 H3c1 H3c13 H3c14 H3c15
H3c2 H3c3 H3c4 H3c7 H3c8 H4c1 H4c11 H4c12 H4c14 H4c16 H4c3 H4c4 H4c6 H4c8 H4c9 H6pd Hacd1 Hacd2 Has2 Hat1 Hax1 Hbp1 Hbs1l Hdac1 Hdac5
Hdlbp Herpud1 Herpud2 Hexim1 Higd2a Hikeshi Hipk3 Hjurp Hlx Hmbs Hmgn2 Hmgxb3 Hmox1 Hnrnpa2b1 Hnrnpf Hnrnph1 Hnrnph2 Hnrnph3 Hnrnpl Hnrnpu Hnrnpul2 Hoxa1 Hoxa11 Hoxa11os Hoxc13
Hs2st1 Hsd17b7 Hspa14 Hspa5 Hspa8 Hspa9 Hspb1 Iah1 Iars1 Id2 Ids Ier2 Ier3 Ifi204 Ifi211 Ifitm2 Ifitm3 Ifitm6 Ifrd1 Ift56 Ift80 Igfbp6 Igfn1 Igsf11 Igsf23
Ikzf5 Il18rap Il1r1 Il20ra Il3ra Il6 Il6ra Ilf2 Impact Ing1 Ing5 Inhbb Insrr Ip6k2 Irf2 Isg20 Itga3 Itgb7 Itih1 Itih4 Itpr3 Itprip Jag1 Jagn1 Jdp2
Jmjd8 Josd1 Junb Jup Kansl2 Kat7 Kbtbd3 Kbtbd4 Kdm6b Kdm7a Kif13a Kif14 Kifbp Kifc1 Kifc5b Kirrel1 Klc1 Klf10 Klf13 Klf5 Klhdc10 Klhl1 Klhl12 Klhl21 Klhl24
Klra2 Knl1 Kpna1 Kpna4 Krt8 Krt80 Kxd1 Lacc1 Larp1 Larp7 Lasp1 Lats2 Dld Leng9 Letm2 Lgals3 Lias Lipn Lipt2 Litaf Lman2 Lmbrd1 Lmo4 LOC100504703 Lockd
Lonrf1 Lox Loxl2 Lrif1 Lrrc14 Lrrc4c Lrrc59 Lrrc61 Lrrc73 Lrtm1 Lsm14a Lta4h Ltbr Ly6c1 Ly6f Lztfl1 Macrod1 Maff Mageb3 Mal2 Man1b1 Man2c1 Map2k3 Map2k3os Map3k20
Map3k3 Map3k8 Mapk14 Marchf6 Mark2 Mars1 Masp1 Matr3 Mbd6 Mbnl2 Mcm3 Mcpt8 Mdc1 Mdn1 Med1 Meig1 Meis1 Meox2 Mfsd11 Mfsd2a Mfsd8 Mgme1 Mgst2 Mia2 Mid1ip1
Mideas Miip Mims1 Mir130b Mir1894 Mir1938 Mir1941 Mir1983 Mir199a-2 Mir29a Mir29b-1 Mir301b Mir3075 Mir3092 Mir30a Mir3109 Mir344d-3 Mir3960 Mir5103 Mir5135 Mir680-3 Mir707 Mir760 Mis12 Mis18bp1
Mlc1 Mllt11 Mmd Mmp19 Mnt Mob4 Mocos Morc3 Morf4l1 Morf4l2 Mpc2 Mpg Mpp4 Mrfap1 Mri1 Mrln Mroh1 Mrpl49 Mrpl51 Mrpl52 Mrpl54 Mrps12 Msantd3 Msl1 Msmo1
Mta3 Mtap Mtch2 Mtf1 Mthfd1l Mthfd2 Mthfr Mtnr1a Mttp Muc20 Mx1 Myd88 Myo1b Naa38 Nab2 Nagk Napepld Nars1 Nat10 Naxd Nbr1 Ncapd2 Ndrg1 Ndufa13 Ndufaf2
Ndufs3 Ndufs7 Neat1 Nectin3 Nek6 Neu2 Neurl4 Nfat5 Nfe2l2 Nfib Nfil3 Nfkbia Nfkbil1 Nfkbiz Nfx1 Ngef Niban2 Nmnat2 Nmt1 Nnat Nnt Myc Nol8 Nop16 Npm3
Npr1 Nqo2 Nr1d1 Nr4a2 Sf1 Nrap Nrdc Nsa2 Nsmaf Nsun4 Nt5dc3 Ntn4 Ntrk1 Nuak2 Nudt13 Nudt21 Nuf2 Numb Nup107 Nup35 Nupr1 Nxn Ociad1 Ogfod1 Ogt
Olr1 Oplah Optn Or2w25 Or52u1 Orai2 ORF61 Orm1 Ormdl2 Ormdl3 Osmr Otud7b Otulin Oxnad1 P2ry10b Pabpc1 Pafah1b2 Palm3 Panx1 Parp8 Pate1 Patl1 Pawr Pbld2 Pcbp1
Pcdhgb1 Pcdhgb5 Pcdhgc3 Pcf11 Pcgf2 Pcnx4 Pcsk2 Pcsk2os1 Pdap1 Pdcd10 Pdrg1 Pdss1 Pdzd7 Pef1 Per1 Pex10 Pex16 Pex5 Pfdn4 Pgk1 Pgm2 Pgs1 Phaf1 Phc3 Phip
Pik3cb Pim1 Pim3 Pimreg Pink1 Pip5k1a Pitpnb Pkia Pkmyt1 Pkn3 Pla1a Pld1 Plec Plekhg2 Plekhg3 Plekhh2 Plekhh3 Plin2 Plin3 Plin4 Plk4 Pls3 Plscr2 Plscr4 Plxdc1
Ccn3 Pnpla2 Poglut2 Poldip3 Pole3 Polr2a Polr2m Polr3e Pou2af1 Ppia Ppl Ppm1f Ppp1cc Ppp1r10 Ppp1r14b Ppp1r15b Ppp2r5a Ppt1 Praf2 Prdm2 Prdx1 Prdx6 Prepl Prickle1 Prkag1
Prkag2 Prkar1a Prkx Prl2a1 Prl6a1 Prmt3 Prmt5 Prpf31 Prr13 Prr3 Prss22 Prtg Prxl2c Psat1 Psen1 Psmb2 Psmb3 Psmd5 Psme3 Pstpip2 Ptbp3 Ptcd1 Pten Ptgr3 Ptgs2
Ptgs2os Ptk2b Ptp4a1 Ptpn12 Ptpn23 Ptpre Lars1 Ptprk Ptprs Purb Pus3 Pxk Pycr1 Qtrt2 R3hcc1l RAB1 Rab21 Rab2a Rab33b Rab39b Rab3ip Rab40c Rab5b Rab5if Rabgef1
Rabggta Rad21 Rad23b Rad51b Ranbp10 Ranbp2 Rangap1 Rbfox2 Rbm33 Rbm39 Rbm4 Rc3h2 Rcc2 Recql4 Renbp Rfxank Rheb Rhoa Rhobtb1 Rhoc Rhoq Rin3 Riok2 Rmrp Rnase4
Rnasek Rnf13 Rnf149 Rnf166 Rnmt Rnu11 Rnu12 Ro60 Rp1l1 Rpia Rpl10a Rpl13a Rpl18 Rpl23 Rpl3 Rpl39 Rpl41 Rpl9 Rps15 Rps20 Rps24 Rps6ka4 Rps6kb2 Rps6kl1 Rreb1
Rrm2 Rrp15 Rsrp1 Rtl8c Rtn3 Rtn4 Runx3 Rusc2 Ruvbl2 S100a14 Cabp1 S100pbp Sacm1l Sacs Samd8 Samhd1 Sarnp Sars1 Sars2 Sat1 Sbf2 Sbsn Scaf11 Scml4 Scn3a
Scrib Sdad1 Sdhb Sdhd Sec23ip Sec61a2 Sec63 Sel1l Selenof Selenoi Sema4c Sephs2 Septin2 Septin8 Serp2 Serpinf1 Serpini1 Sestd1 Setd5 Aig1 Sf3b2 Sfn Sfpq Sfr1 Sfrp4
Sfxn3 Sgo1 Sgpp1 Sh2b2 Sh3bp4 Sh3bp5 Sh3bp5l Sh3pxd2b Shc1 Shmt2 Sik3 Sil1 Sin3a Skil Slain2 Slc10a3 Slc16a14 Slc17a4 Slc19a2 Slc1a4 Slc20a1 Slc25a18 Slc25a27 Slc25a28 Slc25a30
Slc25a37 Slc26a2 Slc30a4 Slc31a1 Slc33a1 Slc35e2 Slc35e3 Slc38a2 Slc38a7 Slc60a2-ps2 Slc7a11 Slc9a9 Slfnlnc Slpi Smad1 Smad6 Smad7 Smarcad1 Smc4 Smg7 Smg8 Smim3 Smpdl3b Smyd2 Snapin
Snora21 Snora2b Snora33 Snora81 Snord12 Snord2 Snord32a Snord43 Snrk Snx24 Snx33 Snx5 Acat2 Socs6 Sparcl1 Spata1 Spen Sphk2 Spi1 Spink13 Spire2 Spop Spred1 Sprr1b Spry4
Spryd4 Spty2d1 Sqstm1 Srebf2 Srfbp1 Srgn Srsf2 Srsf7 Ssna1 Ssr1 Ssu72 St3gal2 St7 Stam Stamos Stard5 Stat1 Stat3 Steap2 Stil Stk25 Stk40 Stmn1 Ston1 Stx6
Suco Sumo1 Susd6 Suv39h2 Syncrip Syngr2 Syt17 Taco1 Taf15 Taf2 Tars1 Tbc1d13 Tbc1d15 Tbc1d17 Tbce Tbl1x Tbrg1 Tcf3 Tcirg1 Tcp11l2 Tcta Tdrd3 Tecr Tedc2 Tex22
Tex261 Tfdp1 Tfip11 Tfpt Tgfbi Tgif1 Thap2 Them4 Them6 Thumpd1 Tiam1 Tigit Timm29 Timm8b Timp1 Tinagl1 Tk1 Tlcd3b Tle1 Tlr4 Tlr5 Tm9sf4 Tmbim6 Tmc6 Tmc8
Tmco6 Tmed2 Tmem192 Tmem220 Tmem237 Tmem258 Tmem33 Tmem62 Tmem9 Tmpo Tmprss11f Tmx4 Tnc Tnfaip2 Tnfaip3 Tnfaip6 Tnfrsf1a Tnfrsf1b Tnfrsf23 Tnfsf4 Tnk2 Tnni3k Tnrc18 Tns2 Tomm40
Tomm6 Tomm6os Top1 Tor1aip1 Tor1aip2 Tor3a Tpcn1 Tpd52l1 Tpd52l2 Tpr Tram1l1 Tram2 Trappc1 Trib1 Trib2 Trib3 Trim11 Trim16 Trim41 Trim56 Trip6 Trmt10a Trp53cor1 Tsnaxip1 Tspan11
Tspan31 Tspoap1 Tssk6 Ttc21b Ttc39b Ttc9c Tti2 Ttll1 Tuba1a Tuba1c Tubb6 Tulp3 Twist2 Txlnb Txlng Txn1 Txn2 Txndc12 Txnip Tyro3 Ubald2 Ubb Ube2d3 Ube2f Ube2m
Ubr3 Ubr4 Ubr5 Uchl5 Ugdh Ugp2 Uqcr10 Uqcrfs1 Uqcrq Usp17la Usp17lb Usp2 Usp36 Usp43 Usp44 Usp49 Usp8 Uvssa Vapb Vasp Vezf1 Vim Vps26a Vps28 Vps36
Wbp1l Wbp2 Wdr36 Wdr41 Wdr7 Wdr82 Wdr90 Wnt1 Wnt10b Wwtr1 Xbp1 Xkrx Xpot Rad51 Xrcc5 Xrcc6 Xtbd1 Yars1 Ybx3 Yeats2 Yipf2 Ywhag Zbed3 Zbtb10 Zbtb44
Zbtb48 Zbtb7a Zc2hc1a Zc3h10 Zcchc2 Zdhhc24 Zfand3 Zfand4 Zfc3h1 Zfhx4 Zfp212 Zfp266 Zfp316 Zfp326 Zfp341 Zfp35 Zfp386 Zfp428 Zfp516 Zfp526 Zfp58 Zfp623 Zfp637 Zfp672 Zfp696
Zfp697 Zfp706 Zfp707 Zfp809 Zfyve26 Zgrf1 Zhx2 Zkscan6 Zmat5 Zrsr2-ps1 Zup1 Zwint Zzef1
